# GO0043162 ubiquitin dependent protein catabolic process via the multivesicular body sorting pathway

Organism: Homo sapiens
Source: miEAA, miRWalk GO mature

microRNAs (14):
hsa-let-7b-5p hsa-miR-124-3p hsa-miR-130b-3p hsa-miR-17-5p hsa-miR-181a-5p hsa-miR-20a-5p hsa-miR-30c-5p hsa-miR-331-3p hsa-miR-335-5p hsa-miR-33a-5p hsa-miR-433-3p hsa-miR-590-3p hsa-miR-92a-3p hsa-miR-93-5p
